# KARPAS422 HAEMATOPOIETIC AND LYMPHOID TISSUE TenPx28

Organism: Homo sapiens
Source: Enrichr library CCLE Proteomics 2020
Set type: proteins with high abundance in a cell line or tissue by mass spectrometry
Resource: https://portals.broadinstitute.org/ccle

Genes (1204):
MTURN UBA5 RBM23 CNOT4 GEMIN7 PUDP BIN3 ZNF410 TSC22D3 MED30 EIF5A2 ACAT2 LSM6 ATG3 CCDC174 RETN MRPL41 MAST2 HLA-DPB1 FAM161A PYM1 SPHK2 TRAF1 WRAP53 TPI1
CDK14 PITHD1 NDUFV2 PDF PFN1 NDUFAF2 CCDC88B NACA RBM27 CREB1 AASDHPPT CNPY4 CRCP PGLS ABI3 RINL TCEA1 TAF10 TFEB TMT1A ZNF318 POLR3H PPP6R1 CSTF2T GAS7
CCDC124 INO80C POU2F2 VBP1 FYB1 SF3B5 ZNHIT3 UBE2A RPS12 YY1AP1 ACYP2 CCDC117 MRGBP SUGT1 GPBP1L1 RWDD1 LENG1 MRPS16 DTD1 ALKBH5 ACTMAP NDRG3 GAPDH AHSA1 BID
CSTF2 COX6A1 UBE2L3 EDC3 RAB30 MRE11 DIDO1 PPP2R3C SERGEF CRLF3 ATP6V1F IGHG3 BCAS2 PLEKHA2 ZKSCAN3 AP1AR XRCC3 YRDC PGP ARFIP1 TIAM2 ACAT1 ATP5PD NET1 SULT1C4
NCKAP1L GMIP LIAT1 CHAC2 C1orf50 BNIP3L FIP1L1 VPREB3 TCL1A CPN1 RPLP2 PTPN22 PPM1B POLR2D PLEKHF2 BTF3 BRCA1 AKIRIN2 IGBP1 PRKCD AP5S1 MED26 YLPM1 KNG1 PPHLN1
MS4A1 ABRACL BCL2L2 COX11 PPM1A LRCH3 CDKN1C PTPRC CHD9 SWSAP1 DCTN6 ZNF277 CCDC28A ARL6 AMDHD1 SNAPC5 TXNL1 METAP2 AK2 FAIM SPICE1 TNXB OS9 PIP MED8
COX17 GCSH CCP110 IDNK BTF3L4 EID1 RNF187 SIGLEC10 IMPA1 UBXN7 HMGB1 UQCRFS1 FOXJ3 ZC3H8 STAU2 HCLS1 UNC119 LYPLA1 DNAJC24 SMAP2 MBD4 SHF F8A1 DHRS4L1 MRPL50
TOX4 GADD45GIP1 ETS1 MEF2B TACC1 OBI1 NUDT7 SMCR8 AKAP13 RPIA IGKC FNBP4 ZNF480 PAK3 FES COX6B1 CHD6 SERPINB7 SF1 CBX3 TAF15 DDT MEF2C SNW1 LRRC57
WIPF1 PTPN6 PCBP1 PSMB9 PSMC3 NIT1 EIF4ENIF1 ST13 IKZF4 RWDD3 VTA1 TAF8 ATP6V1G1 HLA-DQB2 BCL7A PEA15 PARP10 CARD9 KHDC4 CAAP1 GPATCH2L APIP HDDC2 STAT5B PPIL1
RNF25 DCN GATD1 HECA NDUFB8 PSMD4 UBE2NL RBM33 CTSS IGFBP1 RPL12 RBM17 PPA1 BCL10 CD84 AIP KGD4 VWA3B FCRLA VTI1A SNRPD2 TRAF3IP2 AFTPH NCK1 CSK
DCK PLCXD3 ATF1 ARID1B ABITRAM TUSC2 CDK10 BOD1L1 EIF3I RCSD1 APOO STK4 GGCT GCHFR STAP1 COL22A1 PPP1R11 RNF126 THAP1 CD22 COA5 C9orf40 ATXN7L3B POLR1D PEX19
GCFC2 ZNF143 NUDCD2 SHARPIN LAGE3 POU2F1 RPS21 RYR1 STAM2 ETFDH MAP7D3 TIMCC KTI12 ADA2 DENND1C ASPHD2 SLC9A8 TIFA YBX1 HNRNPA2B1 SVBP KPTN CRIPT ZNF24 BCKDHA
ACYP1 ZNHIT2 MTHFD2 CIRBP UCHL3 NBN ZNF444 TERF2IP ABHD14B ADRM1 DOK3 NDUFA12 SYF2 APC MRPS34 PEX14 TAF7 DCP1A SH2B2 UPRT SCAF8 TRMT112 COX19 NFU1 ETNK2
ITPKB GAPDHS NHP2 ZNF346 PLD4 CRTC2 HBP1 ZC3H4 VNN1 PDXP MAP9 ZNF839 TICAM1 LDB3 EBF3 PLCL1 TAF9 BCL2L11 NEDD8-MDP1 NDUFAF3 SCRN1 UBAP2 CLMN PCDHGB5 WDR77
RASSF5 ZZZ3 DCP1B GABPB2 C10orf88 USF1 HAUS7 PRDX2 ZBED3 IKZF3 ISCA2 AKAP19 TXNDC17 UBE2G2 NLGN4X CEBPE APOM PRRT3 MAP4K1 OGN FKBP3 SF3B4 PTMA NUTF2 ETFA
NAP1L1 ZMYM5 CBLB PAIP2 GPX3 NME2 WASH2P NDUFS6 RLIG1 NCOA3 LZIC RNASEH2C ADI1 ITSN2 SCLY ZC3H10 SAP18 HINT2 FUBP1 CMC4 PSMC4 FCGR2B LSM14A COX5B RNASEL
SNX30 MGAT3 IKZF2 BLOC1S3 SPI1 SGTB FSAF1 CLTA ANKRD49 RPAIN ZFAND1 MAPRE2 NRF1 CCDC25 GPATCH11 PIH1D1 CWC27 CCDC102A HLA-DRB5 PSMA5 BORCS6 RBM38 IL2RG MAPKBP1 SH3BGRL
RBM5 CD2BP2 UBQLN4 BAG1 SNX29P2 NT5C3A CASC3 PSMC6 ETAA1 WHAMM RPSA CLNS1A TUBB3 TREX1 MAP2K6 PQBP1 AIRIM PPP1R35 WDR33 GRIP1 PCNP ZNF106 ATXN7 HAUS6 EMB
ATXN3 SNAP23 COMMD6 POLR2C MCRIP1 EPS15L1 BLOC1S2 NIN DNAH3 AKAP8L NIT2 DBNL LPXN BANK1 PSMD9 IGHG1 CHCHD4 TDG PRUNE1 FAM53B FAM193B NDUFA2 PIK3AP1 ZC3H12C PFDN2
UBE2I OGFR TRUB1 ERP44 GEMIN2 UBXN1 PNKD NAA10 CCDC12 HNRNPAB BCL6 VMAC TTC5 HIKESHI PCF11 UBE2G1 GSKIP IRAG2 TSSC4 TOX2 MEGF9 HNRNPK VHL VPS4B CWC15
SRSF11 SLC38A9 CTSZ SHPRH DPH2 ZNF827 STAMBP PRR3 BANF1 CKM E2F5 SUSD6 LRIF1 TMEM126A RUNX1T1 SSH2 ENDOG TRAFD1 UNK RFX7 HYPK UIMC1 EAF1 POLE4 PDAP1
DGUOK DNAAF2 SAFB2 LIMD2 RNF7 PSME3IP1 BKGD TTC1 ZNRD2 PANK2 STX7 ARHGEF7 LTO1 NLGN1 CETN3 EIF3G ZNF408 UBE2D2 TIMM10 PAK2 BRD2 IMPDH2 GON7 PCMTD2 PPM1K
MPLKIP MIF GIGYF1 BSN ERH PBDC1 CARD16 EPX LRRC20 PPP1R18 PPID TIPRL OGFRL1 PTPRB CCDC91 CABIN1 NAA38 LCP1 SP110 E2F3 C12orf43 NTPCR NDUFA8 DNLZ ANKK1
DDX59 DAZAP1 MDP1 ZKSCAN8 EBF4 SYAP1 FBXO4 CEP57 SFPQ RFFL MEGF6 MAT2B ACAP2 POLR3D TYW3 WBP4 EIF6 MND1 TTC4 POLR3G BRD4 DR1 RAD23A TSR2 NBEAL1
HEXD LAP3 GGA3 YY1 IRF3 PTPN18 TNRC6A RGN RPGR RASSF2 DENR DNAJC17 SIT1 RPAP3 PSG4 ARPP19 ATG13 RPA2 DOCK8 S100A5 CEP250 MYCBP RAMAC RPLP1 MSX1
GDPGP1 ATP5PF ZCCHC9 UBQLN1 DBF4 FAM133A TNFRSF13C BLOC1S4 ANKRD54 SKA3 TTPAL PELI3 EIF3F PHF23 ZNF148 UBE2V2 ATP2A3 RIOK3 LSM2 C2CD3 BRD10 CNST HLA-DMA STRN REPS1
FAM107B UBE2L6 IRF8 CHMP5 DUT SLX4 UFM1 MED11 SMNDC1 NDUFA3 GTF2B TANGO2 MBD2 AZI2 GPSM3 MLH1 CCDC90B GLOD4 FUNDC1 HMCES RFX3 ANP32A DTNBP1 PHAX HACE1
PPCDC MED28 GCH1 RPS27A MIIP N4BP2L2 GATC NDUFB1 WBP11 TBCA NPAT RFXANK PPTC7 EIF4EBP2 AP4E1 IFI30 SLC1A4 STAT5A RFX5 PTPDC1 CCND2 PITX2 THTPA SLC66A2 R3HCC1
UCHL5 ARHGAP25 MAVS TRMT5 TANK CBFA2T2 MAML3 HDIP1 POU2AF1 INO80B GABARAPL2 GPALPP1 YDJC DDRGK1 KCMF1 PSME1 RTF2 CHAMP1 HLA-DMB DDIT3 MAPDA MYBPH UBE2N ALG13 CHMP4A
CD180 ALOX5 DTD2 TSLIG2 KMT2C NR3C1 DLGAP1 E2F4 OSTF1 CEND1 ZNF669 FAM32A NDUFS8 GRID2IP ANKRD11 POLR2I CPSF6 DMAC2L METTL14 IRF9 NACA4P ANAPC16 PAGR1 VGLL4 ESD
RBM12 CREG1 ZC3H12D PCBP3 MAP3K1 NFKBIB TCEAL8 CCS MYL4 METAP1 HLA-DRA PLEKHA5 C9orf78 CNOT2 SNU13 LDAH LSM7 TBCC IRF2 PMS2 NUDT22 NCOA7 RUNX3 TSLIG1 ST6GAL1
KHDRBS2 MRPS18C FIZ1 SRA1 GTF2F1 MCTS1 YJU2B LIN28B SETDB2 CORO6 AKNA MEF2A CCDC9 POLR2J BORCS8 CA3 BGN PARK7 RERE CA14 MAP7D2 SCAF4 CAPZA1 GNG2 SOWAHD
CGGBP1 NAP1L4 UBA52 TADA3 ZNF511 SPX ZMAT5 CHURC1 ESS2 ARHGEF37 CMPK2 EIF4H ZFP90 SNRPA1 RNF181 BCLAF3 HAUS1 CDV3 CMTM5 MILR1 HLA-DQB1 EEPD1 RANGRF PFDN5 UTP14A
UBE2F NDUFA5 PRAG1 NCKAP5L ZNF207 ZNF414 CHRAC1 CCDC150 MLLT11 NDUFC1 HSCB YAF2 NPRL2 UBFD1 TEDC2 CFAP36 MASP2 PFDN4 PTPRJ ALMS1 HEXIM2 ANKZF1 EIPR1 MYH8 RTF1
SKIC8 ZNF609 NEDD1 AIMP1 ASF1A ATXN2L ERCC1 MIEN1 CTSC SERPINB9 ATP2A1 TARBP2 HLA-B NUFIP1 LRRC47 LSM3 DNAJC12 C1orf52 RBFA MRPS6 S100PBP PAGE2B HMGN2 HMGN3 DNAJB11
HDHD2 RBM3 CD27 MCEE HAUS8 GPD1 MZT1 GTF2A1 C9 GGA1 NFATC1 IFT22 PCDHGB7 F5 LCOR BTN3A2 SMN1 SLC43A1 JMJD1C SHFL CETN2 MSTO1 ZNRF2 FNBP1 STIP1
WNT10A PLAGL2 PSMF1 ARHGDIB NUDT15 USF2 RGS18 GYG1 DSCC1 KDM6B NUDT1 HLA-DQA1 PSMC1 PRG4 ATP5MJ STRAP DCAF4 CDH10 PAX8 PPP1R2 RNF146 C1orf122 RABL2B THEM4 COMMD10
ZNF446 CALM2 FBRS MED4 LSM5 CPTP EPS15 AVEN NUP62 TIMM8A WAC UNC119B RPA3 OLFM2 ARHGAP30 MED22 C21orf91 IFT46 TOX GFOD1 BLOC1S5 EIF1AX CRYBB1 AARSD1 SP4
ZC2HC1A MCFD2 PSMB10 PIK3CG FOXP1 RNF31 WDR74 SNX29 CD79A ANKRD44 PDCD2 WASF2 ETV5 ABI1 OXSR1 TRAK1 NOPCHAP1 NEK9 SIX4 DNAJA2 TXNDC16 CCDC175 METTL3 CCDC43 RABEPK
JCHAIN AKAP11 ARPC5L PFDN6 ELOC KLF12 INPP5D IAH1 DCTPP1 ECE2 CYP11A1 PPP1R15B CAB39L ACP1 BIRC7 CEP170 ZHX2 DDI2 NCF1B POLE3 YWHAB ICAM3 DNAJA1 FAM76B SP3
VCPKMT IFT54 CEP128 PSME2 PGRMC2 SAFB PAG1 ALDOC OLFML3 PLEKHF1 COX5A DCLRE1B LAMTOR5 PDCL GIGYF2 PTPRCAP EWSR1 UBQLN2 AKR7A2 NDUFA7 NAF1 BICRAL PPP1R12C SH3KBP1 FKBP1A
PRRC2C SRSF1 GEMIN6 PHYKPL SOD1 UQCRB PICALM ATRIP SLBP SP100 SP2 GM2A C19orf25 ZC3H14 UBE2B RAE1 HSPH1 NUDT9 PPA2 TRNAU1AP IKZF1 TPCN2 TIMM8B PPIA HLA-DOA
FRMPD3 KISS1 KCNB1 C1QBP CARD11 NAP1L5 CEP68 CYRIB PSMB8 RPS28 NFATC2 EIF1 DCAF16 CRYM ADPRS TNRC6B PTGES3 HSPB2 GGACT PPP2R1B PSMD10 LSM4 HSD17B10 CASP9 MBIP
PAX5 PSMA1 SPATA33 PRDX6 ZKSCAN4 TMED8 ATP5IF1 PRDX5 ZNF516 HLA-E PITX1 BLOC1S6 MAP2K3 FOXO1 POLR2M VPS4A SENP8 CDC42 PPIL3 HLA-DRB1 ZNF581 LSP1 PDCD2L RBCK1 DHRS11
SNAPIN KIAA1958 NELFE MRTFA SDF2 GTPBP3 PIN4 TMEM131L SKAP2 HNRNPA3 BBX GTF2E1 BCL11A CWF19L2 SUMO2 RTRAF PCMT1 RBM8A GRIPAP1 HAX1 MDH1 PHF3 SYT11 FGD6 MEIS1
CEP97 PAX2 GNB3 BPNT1 ZUP1 MSI2 IRGQ FBXO30 POLR3K ARPC5 KHSRP RNF113A TATDN2 RGS14 RIOX1 CORO1A BECN1 ZSCAN12 POLD4 C15orf40 MRPS31 GEMIN8 DMTF1 SYNRG RMI2
ISG15 SASH3 MYG1 POLR1G MBNL1 PFAS FKBPL CD2AP LIPT2 SERBP1 CD79B ZNF747 DHRS4 NDUFAF4 POLR2G NDUFAB1 E2F1 TNIP2 MED10 SNX15 TAF4 MAX CHORDC1 ERICH1 SSBP2
RHOJ GTF2F2 DFFA HMGN1 FXN MED21 OTUD6B PAN3 ELOB CAMK1 GTSE1 ELP5 RFXAP SYK CPSF4 PLCG2 NFYB MOB3A CDC26 WASHC2A GRHPR STK39 PKIG NFATC2IP COPS8
UBQLN3 NDUFS4 RPE EIF3J
